# abnormal intestinal epithelium morphology

Organism: Mus musculus (genes given as human orthologs)
Source: Harmonizome dataset MPO Gene-Phenotype Associations
Set type: phenotype
Association: gene-phenotype associations from phenotyping studies of knockout mice
Measurement: association by various assays depending on phenotype

any structural anomaly of the cellular avascular layer of the digestive tube passing from the stomach to the anus (Mammalian Phenotype Ontology, MP_0000488)

Genes (154):
AGR2, LAMA5, ANGPTL4, RETNLB, SEC23B, RAB8A, EZR, NKX2-3, NCF1, STX2, MAP3K14, FOXP3, CYLD, PDGFA, EPCAM, EP300, GCNT3, CCNG1, ESR2, NUAK2, CGN, CA9, CBFA2T2, LIPA, MYC,
PTGS1, CTSD, RC3H1, RUNX1T1, HDAC2, PYCARD, SPDEF, MYO1A, IL10RB, SAV1, ATG16L1, IL4, FOXL1, PRKDC, TP53, CFTR, CYBB, IL22, TNS3, KRAS, WASF1, PPARGC1A, NHERF1, FEN1, CCNE1,
SLC26A3, FPR2, INPP5D, TGFB2, YIPF6, IL4R, CYBA, MAD2L2, PDGFC, TMPO, KLF5, IL17RE, BCL2, GFUS, CTNNB1, TFF1, FADS2, MUC2, SGO1, FUT7, E2F4, PGLYRP1, ENPP7, IL25, ABCC4,
TFF2, CRB3, GPX1, NR5A2, SLC19A1, SMTN, PGLYRP4, TGFB3, HR, LEP, PDX1, TLR4, MCM2, RAG2, KRT8, THRA, NLRP6, MUC5AC, POLG, ELF3, IL9, TFF3, PITPNA, ANGPT2, IL2,
MYCN, EPHB2, TP73, WAS, BRCA1, APC, PGLYRP3, TLR2, CX3CR1, MMP7, SLC22A4, RB1CC1, IL13, PTGS2, MYD88, GCNT4, TDP2, IL5, ATG14, NEUROD1, HPRT1, MAN2C1, TGFB1, NFIL3, HTR2A,
LTBP4, VDR, FGF10, RUNX3, CLDN15, B4GALT1, KLF4, NRIP1, IGF2BP1, MMP9, B3GNT6, PIK3CD, FGF9, LEPR, SLC9A8, IL10, PLG, GNAI2, PGLYRP2, FOLR1, PIP, ANXA1, GIMAP1-GIMAP5, TERT, TCF7L2,
IGHM, GUCA2A, MAP1LC3B, TP53INP1

Link: http://www.informatics.jax.org/searches/Phat.cgi?id=MP:0000488
